Organism: Schizosaccharomyces pombe
Source: PomBase single-locus phenotype annotations

Genes whose perturbation gives this phenotype (3):
- mas5 (DNAJ domain-containing protein Mas5): mas5delta (deletion, microscopy) PMID:32075773
- pka1 (cAMP-dependent protein kinase catalytic subunit Pka1): pka1delta (deletion, microscopy) PMID:21098141
- puf4 (RNA-binding protein): puf4(319-681) (partial_amino_acid_deletion, Not assayed or wild type, microscopy) PMID:32071154

Phenotype: abolished stress granule assembly during vegetative growth
A cytokinesis phenotype observed in the vegetative growth phase of the life cycle in which stress granule assembly does not occur.
Identifier: FYPO:0002348
Synonyms: abolished cytoplasmic stress granule assembly during vegetative growth; abolished stress granule formation during vegetative growth
Parent terms: is a abnormal stress granule assembly during vegetative growth
